GO term: pyridoxal kinase activity
Species: Nakaseomyces glabratus CBS 138
Database: Gene Ontology annotations
Description: Catalysis of the reaction: ATP + pyridoxal = ADP + pyridoxal 5'-phosphate.
Identifier: GO:0008478
Parent terms: is a kinase activity; is a phosphotransferase activity, alcohol group as acceptor
Aspect: molecular function
Evidence codes: IEA electronic annotation

Genes annotated directly (2):
- CAGL0I03300g: enables, IEA
- CAGL0M10725g: enables, IEA
